Organism: Homo sapiens
Source: Harmonizome dataset Pathway Commons Protein-Protein Interactions
Set type: interacting protein
Association: protein-protein associations from low-throughput or high-throughput protein-protein interaction data
Measurement: association by data aggregation

Genes (297):
SPOUT1, RPL12, MKI67, MED17, SF3B3, RPL29, RPL27, ZC3HAV1, MRPS22, IGKC, STAT1, ARHGEF4, RPL7, RPL31, CWC15, CKAP4, NDUFS8, GSTP1, CGN, SERPINF1, IL20RA, LIMA1, EIF2AK2, CUL4B, VAMP8,
POM121, NEDD8, NONO, PELP1, KANK2, ESR1, CDK2, PPRC1, DDB1, BCLAF1, RPS5, NEBL, SEMG2, GTF3C5, CUL5, EIF4G1, GTF3C4, TAGLN, MLLT1, COIL, FXR2, RPS3, UBA52, SEC61A1, ELP6,
PURA, ACSM2B, NDRG1, ASS1, EEF1A2, ALDOA, COPA, RPS27L, SMN2, GCN1, RPL18, TGFBR2, YWHAG, EPS15L1, BAZ1A, MYO1D, RPL24, POLR1E, EFTUD2, CKB, EXOSC4, PABPC1, RBM14, ZFP91, TGFB1,
RPL21, ACO2, H2BC12L, GCC2, HNRNPCL1, RPS4X, GTF3C2, RPS16, ERCC4, CTSB, EXOC3, ANXA2, STAU1, RPS11, LACTB, HSD17B3, RPS14, ZFR, UBE2M, RPS8, RPL11, RPS6, PARP12, FBXO32, ATF4,
EXOSC10, EIF4E, LGALS4, NEFH, RPS9, MRPS15, PKP3, MYLK2, RPL13, STAP2, SLC25A23, SPTBN2, EIF3K, PIAS1, VPS41, NXF1, MYH7, ABCC3, HSPA8, HNRNPH2, SSRP1, DCC, FCGBP, EMG1, UBR3,
FLNC, PPP1CC, NOLC1, DES, RPS17, RBM28, PLPP2, RPS19, RIMS2, SMARCA5, RPL30, PTGDS, CUL3, SELENBP1, YWHAH, RPL36AL, NT5C3B, RPS10, MAP2K6, RAPGEFL1, RPL18A, NRIP1, GSN, DDX50, ZC3H18,
RPS25, UPF1, GTF3C3, SPTAN1, PA2G4, LAS1L, SERBP1, PTPN23, RFC4, CLIC1, RPL6, PIAS2, MYH7B, RPL10A, ACTG1, SUMO3, NCOA3, FTSJ3, DBN1, SURF6, LAMB1, TPRG1L, APRT, AGR2, EEF1A1,
EIF3A, CAB39L, RPLP0, GABARAP, PTPRH, ILF3, NCF4, PRUNE2, PWP1, H4C6, SHROOM3, ABHD16A, SCN1A, GNL3, EEF1G, RPL8, CUL4A, ACER3, RPS29, MLH1, RPL5, PTP4A2, TXN2, EIF2S2, EEF2,
MCM4, EIF3B, VMAC, MYO1C, PSMD12, ANXA6, PCNA, AKAP8, RPL26, MYH13, ARAF, MCM5, DDX47, MIDEAS, TGFBR1, RPL23, RPS18, RBM4, STK31, TTC21B, ZNF512B, TRIM23, CUL2, HSPA1B, PMS2,
SENP3, WDR18, KARS1, RPL35A, PIP, NDFIP2, RPS24, ZER1, RPS26, UBN1, MYBBP1A, H2BC21, APP, ESR2, NKRF, CUL1, WNK4, HARS1, CDC20, CPT1A, NAE1, ACTB, MED1, TARS1, PTCD3,
RPS15A, RRP12, RRP1, FMR1, MYL6, RPL17, UBC, RPL7A, RFC1, AIFM1, RRP1B, HDLBP, SQSTM1, MYH4, MUC2, MED4, VPS51, PRPF3, PARVA, TMSB4X, NOP56, RPS20, DOK6, FLNB, CUTA,
CNTRL, BAIAP2L1, RPS23, ZNF638, MYH14, RBM10, H2AX, ZSWIM9, RPS7, LRRC59, CAPN5, RFC2, CSE1L, ACTG2, PURB, RPS13, RPS2, SRRM2, TGFB3, RAD23B, RRBP1, NAT10

Gene list: EIF2A
eukaryotic translation initiation factor 2A, 65kDa. EIF2A is a 65-kD protein that catalyzes the formation of puromycin-sensitive 80S preinitiation complexes (Zoll et al., 2002 [PubMed 12133843]).[supplied by OMIM, Mar 2008] (NCBI Entrez Gene Database, 83939)
Link: http://www.ncbi.nlm.nih.gov/gene/83939
